Disease: long QT syndrome 14
Species: Rattus norvegicus
Database: Rat Genome Database disease ontology annotations
Description: A long QT syndrome that has material basis in dominant inheritance of mutation in the CALM1 gene on chromosome 14q32.11.
Identifier: DOID:0110655
Synonyms: LQT14
Parent terms: is a autosomal dominant disease; is a long QT syndrome
Evidence codes: ISO sequence orthology

Genes annotated directly (1):
- Calm1 (calmodulin 1): ISO from OMIM; ISO from ClinVar PMID:17576681
